Transcription factor: Jazf1 (JAZF zinc finger 1)
Species: Mus musculus
Database: TFLink, small- and large-scale evidence

Targets (2):
Mef2c, Myf6
